Organism: Macaca mulatta
Source: Gene Ontology annotations
Aspect: molecular function
Evidence codes: IEA electronic annotation

Genes annotated directly: enables, IEA (6):
- GRIK2 (glutamate ionotropic receptor kainate type subunit 2)
- GRIK3 (glutamate ionotropic receptor kainate type subunit 3)
- GRIN1 (glutamate ionotropic receptor NMDA type subunit 1)
- GRIN2A (glutamate ionotropic receptor NMDA type subunit 2A)
- GRIN2B (glutamate ionotropic receptor NMDA type subunit 2B)
- GRIN2D (glutamate ionotropic receptor NMDA type subunit 2D)

GO term: glutamate-gated calcium ion channel activity
Enables the transmembrane transfer of a calcium ion by a channel that opens when glutamate has been bound by the channel complex or one of its constituent parts.
Identifier: GO:0022849
Parent terms: is a glutamate-gated receptor activity; is a ligand-gated calcium channel activity
